Organism: Mus musculus
Source: Gene Ontology annotations
Aspect: biological process
Evidence codes: IEA electronic annotation; ISO sequence orthology

Genes annotated directly (1):
- Smad3 (SMAD family member 3): involved in, ISO; IEA

GO term: negative regulation of lung blood pressure
The process that decreases the force with which blood travels through the lungs.
Identifier: GO:0061767
Synonyms: negative regulation of pulmonary blood pressure
Parent terms: is a regulation of lung blood pressure
